Gene list: scrm-8
Species: Caenorhabditis elegans
Database: WormEnrichr library PPI Hubs BioGRID 2018
Set type: interaction partners of the named gene

Genes (9):
- brp-1 (uncharacterized protein)
- C39D10.7 (Chitin-binding type-2 domain-containing protein)
- calu-2 (EF-hand domain-containing protein)
- cnt-1 (ANK_REP_REGION domain-containing protein;Arf-GAP with coiled-coil, ANK repeat and PH domain-containing protein 2;Truncated cnt-1)
- F37C4.5 (Protein F37C4.5)
- idpc-2 (Intrinsically Disordered Protein, class C)
- R02F2.5 (Prion-like-(Q/N-rich)-domain-bearing protein)
- sel-11 (E3 ubiquitin-protein ligase hrd-1)
- ZK1055.7 (Protein F37C4.5)
